Tk1
Mus musculus, miEAA, NPInter mature

microRNAs (11):
mmu-miR-322-5p, mmu-miR-107-3p, mmu-miR-6342, mmu-miR-183-5p, mmu-miR-133b-3p, mmu-miR-299a-5p, mmu-miR-103-3p, mmu-miR-6901-5p, mmu-miR-299b-3p, mmu-miR-133c, mmu-miR-6419
